abolished nuclear MIS12/MIND complex binding
Schizosaccharomyces pombe, PomBase single-locus phenotype annotations

A molecular function phenotype in which nuclear MIS12/MIND complex binding by a gene product (usually a protein) in a mutant does not occur. The affected gene product may be encoded by the mutated gene, or by a different gene.

Identifier: FYPO:0006799
Synonyms: abolished nuclear MIS12/MIND complex binding during vegetative growth; nuclear MIS12/MIND complex binding abolished
Parent terms: is a abolished protein-protein interaction; is a abnormal protein complex binding

Genes whose perturbation gives this phenotype (1):
- cnp3 (centromere protein): cnp3-26-49 (partial_amino_acid_deletion, Not assayed or wild type, Co-immunoprecipitation experiment) PMID:29180432; cnp3-26-52-Y49A (amino_acid_deletion_and_mutation, Not assayed or wild type, Co-immunoprecipitation experiment) PMID:29180432; cnp3-27-50 (partial_amino_acid_deletion, Not assayed or wild type, Co-immunoprecipitation experiment) PMID:29180432; 8 more
